Mangiferin CTD 00000713
Homo sapiens, Enrichr library DSigDB

Set type: genes related to a drug: targets, kinase assay hits, perturbation signatures and literature links
Resource: http://tanlab.ucdenver.edu/DSigDB/DSigDBv1.0/

Genes (65):
- PLA2G2A (phospholipase A2 group IIA)
- L3MBTL1 (L3MBTL histone methyl-lysine binding protein 1)
- BCL2L1 (BCL2 like 1)
- SNAI1 (snail family transcriptional repressor 1)
- CCNB1 (cyclin B1)
- MMP9 (matrix metallopeptidase 9)
- CYP1A2 (cytochrome P450 family 1 subfamily A member 2)
- LPL (lipoprotein lipase)
- BAZ2B (bromodomain adjacent to zinc finger domain 2B)
- ALPG (alkaline phosphatase, germ cell)
- CXCR4 (C-X-C motif chemokine receptor 4)
- POLK (DNA polymerase kappa)
- CXCL8 (C-X-C motif chemokine ligand 8)
- UGT2B7 (UDP glucuronosyltransferase family 2 member B7)
- SNAI2 (snail family transcriptional repressor 2)
- EHMT2 (euchromatic histone lysine methyltransferase 2)
- TERT (telomerase reverse transcriptase)
- ALPI (alkaline phosphatase, intestinal)
- CYP1A1 (cytochrome P450 family 1 subfamily A member 1)
- PTGS2 (prostaglandin-endoperoxide synthase 2)
- IKBKB (inhibitor of nuclear factor kappa B kinase subunit beta)
- GFER (growth factor, augmenter of liver regeneration)
- RELA (RELA proto-oncogene, NF-kB subunit)
- VEGFA (vascular endothelial growth factor A)
- MAPK1 (mitogen-activated protein kinase 1)
- CYP2A6 (cytochrome P450 family 2 subfamily A member 6)
- MMP7 (matrix metallopeptidase 7)
- UGT1A9 (UDP glucuronosyltransferase family 1 member A9)
- ABL1 (ABL proto-oncogene 1, non-receptor tyrosine kinase)
- AKT1 (AKT serine/threonine kinase 1)
- POLI (DNA polymerase iota)
- CDK1 (cyclin dependent kinase 1)
- CAT (catalase)
- BCL2 (BCL2 apoptosis regulator)
- NR2E3 (nuclear receptor subfamily 2 group E member 3)
- FAS (Fas cell surface death receptor)
- CHUK (component of inhibitor of nuclear factor kappa B kinase complex)
- NFKB1 (nuclear factor kappa B subunit 1)
- NFKBIB (NFKB inhibitor beta)
- IL6 (interleukin 6)
- CYP3A4 (cytochrome P450 family 3 subfamily A member 4)
- ICAM1 (intercellular adhesion molecule 1)
- SRD5A2 (steroid 5 alpha-reductase 2)
- VIM (vimentin)
- ABCB1 (ATP binding cassette subfamily B member 1)
- TNF (tumor necrosis factor)
- CYP2D6 (cytochrome P450 family 2 subfamily D member 6 (gene/pseudogene))
- UHRF1 (ubiquitin like with PHD and ring finger domains 1)
- XIAP (X-linked inhibitor of apoptosis)
- F10 (coagulation factor X)
- NFKBIA (NFKB inhibitor alpha)
- CYP2C9 (cytochrome P450 family 2 subfamily C member 9)
- PPARA (peroxisome proliferator activated receptor alpha)
- CDH1 (cadherin 1)
- POLH (DNA polymerase eta)
- NGF (nerve growth factor)
- CASP3 (caspase 3)
- UGT1A1 (UDP glucuronosyltransferase family 1 member A1)
- MBD2 (methyl-CpG binding domain protein 2)
- SENP1 (SUMO specific peptidase 1)
- PSIP1 (PC4 and SRSF1 interacting protein 1)
- ALB (albumin)
- RIN1 (Ras and Rab interactor 1)
- CTNNB1 (catenin beta 1)
- MAPK3 (mitogen-activated protein kinase 3)
